# ZNF69 (zinc finger protein 69)

Organism: Homo sapiens
Source: ChEA3 tissue library, cervix
Content: genes co-expressed with the factor in samples of this tissue

Co-expressed genes (300):
SIRPB1, DYNC1I1, IPCEF1, RPL21P107, LRRC37A7P, CCR1, P2RY13, XRCC4, LIN7A, S100A8, RP11-1099M24.8, LRRK2, CLEC4A, FPR1, FOLR3, MTCO1P25, JAML, RP11-169L17.3, RP11-92K2.2, AC013474.4, FCGR3B, CLXN, CFP, TAGAP, RP11-566K19.12,
CD14, RPL21P5, PHACTR1, PROK2, LMO2, S100A12, PTPRE, MXD1, GLIPR2, RP11-685B14.1, ANKRD30B, RP11-524O24.2, MAN1C1, ST20, NRBF2, OSM, TCN1, HVCN1, FCGR1BP, RP11-20O24.1, GPR65, FCGRT, HCLS1, FCGR3A, AC096775.2,
PAG1, FBXL5, LYN, GPR82, PTAFR, NCF2, NMI, RCBTB2, CSTA, ZEB2, AC017079.4, ARHGDIB, BIN2, APBB1IP, RPL21P66, RP11-690D19.1, GIMAP7, SELL, RASSF2, QPCT, FYB1, FCHO2, THEMIS2, CLEC5A, RHOH,
RP3-507I15.1, FPR2, SLA, HCK, GCA, SNTN, CD28, G0S2, CKLF-CMTM1, RESF1, HRH2, CNBD2, RP11-270M14.1, OLAH, GMFG, IL1R2, HCAR3, RPS23P9, ADGRE1, MCEMP1, CDC40, TLR2, RPS20P14, CTD-3193K9.1, RP5-1174J21.2,
LYPD5, AIF1, CMTM2, RNF149, PCDHB2, ARHGAP15, TLR1, RP11-804M7.1, LCP1, VSIG4, ITGAX, GNG10, NAMPT, HSD17B11, IRF2, FGL2, H3-5, HNF1A, NFKBID, PDE4B, CD300A, C5orf58, FAM74A4, RP11-465N4.2, AC006386.1,
AC012005.1, PHAX, CD52, IL1B, MNDA, RP13-93L13.2, PTPRC, PID1, AC010468.1, RP11-824M15.3, IGSF6, GNLY, CD163, S100A7, CPQ, RP11-588L15.1, ATG3, VSNL1, MMP25, LITAF, RNASEK-C17orf49, SNX20, LCP2, PLEK, RNASE6,
COMMD10, LY96, AC090602.2, RP11-570L14.1, GK, RP11-254A17.1, MTND5P32, MPP1, CXCR2, RPS4XP11, DGKB, LAPTM5, RPS18P12, HSP90AB7P, HTR7P1, RNF13, CLEC7A, F2RL2, PET100, RP11-309P22.1, C1orf162, RP11-538P18.1, APOA2, INTS6P1, ERP27,
FPR3, EVI2A, RUBCNL, NAMPTP1, KCNJ15, TREM1, TXNDC17, STAP2, RP11-771F20.1, TMEM154, ARHGAP25, SLC25A21, FLT3LG, RP11-416L21.1, ALOX5AP, DYDC2, ZNF626, SLED1, BCL2L15, USP8, RP11-26H16.1, CEACAM7, ANKRD12, ATP5F1E, CYP27C1,
FTLP2, LILRB2, DOCK10, IFT88, PRKCB, FLT1, CSF3R, AC091633.2, SVOP, AQP9, EVI2B, CLEC10A, RP11-953B20.2, PGA3, CASP1P2, LYZ, SLC13A5, RP11-496H15.2, ANKRD62, AC073264.10, SIRPD, ITGB2, UBE2B, CFAP68, CFHR1,
CREB5, LY86, CPPED1, SDCCAG8, TBCCD1, RP11-359H3.1, CXCR1, C19orf38, BRDT, LST1, THYN1, CPVL, CD302, CABP1, SERPINA1, TBXAS1, SS18L2, LRRIQ1, YWHAQP5, SCARF1, FFAR2, ZNF846, GIMAP2, PPIAL4F, ASAH1,
LRG1, MANSC1, CHN2, AL049794.1, RPL3P3, SLC26A8, ABC7-42404400C24.1, ACSL1, COX16, ACKR2, SEC62, RPL7AP10, IFNGR1, ZNF583, RP11-203F10.6, KATNBL1, NIPSNAP3B, BCL2A1, NPL, VENTXP4, SERPINB11, UPB1, LEPROT, CXCL14, C18orf32,
MYO1F, ZBTB8OSP2, MRPL33, TMA7, DEFA3, UBE2V2, MTND4P30, GBP2, TMSB4XP4, ABRACL, PRR27, AC009413.2, RPL12P1, RP11-244J10.1, CTSS, PILRA, BST1, SERPINB10, CCL2, RNF175, LYST, CYTH4, UQCR10, PPP2R3C, CEP19
